# Regulation of Cellular Response to Insulin Stimulus (GO:1900076)

Organism: Homo sapiens
Source: Enrichr library GO Biological Process 2026
Set type: genes annotated to a Gene Ontology biological process
Resource: http://www.geneontology.org/

Genes (10):
NCOA2, APPL2, KBTBD2, GPLD1, CUL3, ECHDC3, PPARG, ATP2B1, NCOA1, RBX1
